Structure: antennal anlage
Species: Drosophila melanogaster
Database: Alliance of Genome Resources curated wild-type expression
Description: A(n) anlage that develops into some ventral head epidermis primordium and some antennal primordium. It develops from some antennal anlage in statu nascendi.
Identifier: FBbt:00015253
Parent terms: is a developing embryonic structure; is a anlage; part of anterior ectoderm

Genes expressed here (334):
- Nup54: (embryonic stage 8, RNA in situ); (embryonic stage 7, RNA in situ)
- kuk: (embryonic stage 8, RNA in situ); (embryonic stage 7, RNA in situ)
- MsrA: (embryonic stage 8, RNA in situ); (embryonic stage 7, RNA in situ)
- aos (argos): (embryonic stage 7, RNA in situ); (embryonic stage 8, RNA in situ)
- CG8312: (embryonic stage 7, RNA in situ); (embryonic stage 8, RNA in situ)
- comm: (embryonic stage 8, RNA in situ); (embryonic stage 7, RNA in situ)
- Bili: (embryonic stage 8, RNA in situ); (embryonic stage 7, RNA in situ)
- insv: (embryonic stage 8, RNA in situ); (embryonic stage 7, RNA in situ)
- srp: (embryonic stage 7, RNA in situ); (embryonic stage 8, RNA in situ)
- noc: (embryonic stage 7, RNA in situ); (embryonic stage 8, RNA in situ)
- pxb: (embryonic stage 8, RNA in situ); (embryonic stage 7, RNA in situ)
- ry: (embryonic stage 7, RNA in situ); (embryonic stage 8, RNA in situ)
- crol (crooked legs): (embryonic stage 8, RNA in situ); (embryonic stage 7, RNA in situ)
- CG7800: (embryonic stage 8, RNA in situ); (embryonic stage 7, RNA in situ)
- Taf13: (embryonic stage 8, RNA in situ); (embryonic stage 7, RNA in situ)
- CG1663: (embryonic stage 8, RNA in situ); (embryonic stage 7, RNA in situ)
- run: (embryonic stage 7, RNA in situ); (embryonic stage 8, RNA in situ)
- gt: (embryonic stage 7, RNA in situ); (embryonic stage 8, RNA in situ)
- Gcn5 (Gcn5 acetyltransferase): (embryonic stage 8, RNA in situ); (embryonic stage 7, RNA in situ)
- ush: (embryonic stage 7, RNA in situ); (embryonic stage 8, RNA in situ)
- CG2915: (embryonic stage 8, RNA in situ); (embryonic stage 7, RNA in situ)
- CG14937: (embryonic stage 8, RNA in situ); (embryonic stage 7, RNA in situ)
- jbug: (embryonic stage 8, RNA in situ); (embryonic stage 7, RNA in situ)
- CG11409: (embryonic stage 7, RNA in situ); (embryonic stage 8, RNA in situ)
- ERp60: (embryonic stage 8, RNA in situ); (embryonic stage 7, RNA in situ)
- CG13912: (embryonic stage 7, RNA in situ); (embryonic stage 8, RNA in situ)
- CG5346 (uncharacterized protein): (embryonic stage 8, RNA in situ); (embryonic stage 7, RNA in situ)
- achi: (embryonic stage 7, RNA in situ); (embryonic stage 8, RNA in situ)
- Wnt4: (embryonic stage 7, RNA in situ); (embryonic stage 8, RNA in situ)
- CalpA: (embryonic stage 8, RNA in situ); (embryonic stage 7, RNA in situ)
- insc: (embryonic stage 7, RNA in situ); (embryonic stage 8, RNA in situ)
- bou: (embryonic stage 7, RNA in situ); (embryonic stage 8, RNA in situ)
- Rac2 (Rac2): (embryonic stage 8, RNA in situ); (embryonic stage 7, RNA in situ)
- tup: (embryonic stage 7, RNA in situ); (embryonic stage 8, RNA in situ)
- toc: (embryonic stage 7, RNA in situ); (embryonic stage 8, RNA in situ)
- Calx: (embryonic stage 8, RNA in situ); (embryonic stage 7, RNA in situ)
- Snr1: (embryonic stage 8, RNA in situ); (embryonic stage 7, RNA in situ)
- CG11444: (embryonic stage 8, RNA in situ); (embryonic stage 7, RNA in situ)
- nrv2 (nervana 2): (embryonic stage 7, RNA in situ); (embryonic stage 8, RNA in situ)
- CG1622: (embryonic stage 7, RNA in situ); (embryonic stage 8, RNA in situ)
- dan: (embryonic stage 7, RNA in situ); (embryonic stage 8, RNA in situ)
- wech: (embryonic stage 8, RNA in situ); (embryonic stage 7, RNA in situ)
- Ctr9: (embryonic stage 8, RNA in situ); (embryonic stage 7, RNA in situ)
- D: (embryonic stage 8, RNA in situ); (embryonic stage 7, RNA in situ)
- rau (rau): (embryonic stage 7, RNA in situ); (embryonic stage 8, RNA in situ)
- Lmx1a: (embryonic stage 7, RNA in situ); (embryonic stage 8, RNA in situ)
- Dr: (embryonic stage 8, RNA in situ); (embryonic stage 7, RNA in situ)
- Idgf4: (embryonic stage 8, RNA in situ); (embryonic stage 7, RNA in situ)
- bun: (embryonic stage 7, RNA in situ); (embryonic stage 8, RNA in situ)
- CG42342: (embryonic stage 8, RNA in situ); (embryonic stage 7, RNA in situ)
- Ocho: (embryonic stage 8, RNA in situ); (embryonic stage 7, RNA in situ)
- Ama: (embryonic stage 8, RNA in situ); (embryonic stage 7, RNA in situ)
- hry: (embryonic stage 7, RNA in situ); (embryonic stage 8, RNA in situ)
- x16: (embryonic stage 8, RNA in situ); (embryonic stage 7, RNA in situ)
- mthl5: (embryonic stage 7, RNA in situ); (embryonic stage 8, RNA in situ)
- rump: (embryonic stage 8, RNA in situ); (embryonic stage 7, RNA in situ)
- exd: (embryonic stage 7, RNA in situ); (embryonic stage 8, RNA in situ)
- Glos: (embryonic stage 8, RNA in situ); (embryonic stage 7, RNA in situ)
- mad2: (embryonic stage 7, RNA in situ); (embryonic stage 8, RNA in situ)
- Ptr: (embryonic stage 8, RNA in situ); (embryonic stage 7, RNA in situ)
- Brd7-9: (embryonic stage 8, RNA in situ); (embryonic stage 7, RNA in situ)
- CG13894: (embryonic stage 7, RNA in situ); (embryonic stage 8, RNA in situ)
- CG17724: (embryonic stage 8, RNA in situ); (embryonic stage 7, RNA in situ)
- EloA: (embryonic stage 7, RNA in situ); (embryonic stage 8, RNA in situ)
- Btk: (embryonic stage 8, RNA in situ); (embryonic stage 7, RNA in situ)
- Rbf (Retinoblastoma-family protein): (embryonic stage 7, RNA in situ); (embryonic stage 8, RNA in situ)
- Dll (Distal-less): (embryonic stage 8, RNA in situ); (embryonic stage 7, RNA in situ)
- toy: (embryonic stage 7, RNA in situ); (embryonic stage 8, RNA in situ)
- wnd: (embryonic stage 8, RNA in situ); (embryonic stage 7, RNA in situ)
- Rbf2 (Retinoblastoma-family protein 2): (embryonic stage 8, RNA in situ); (embryonic stage 7, RNA in situ)
- oc: (embryonic stage 7, RNA in situ); (embryonic stage 8, RNA in situ)
- tap: (embryonic stage 7, RNA in situ); (embryonic stage 8, RNA in situ)
- CG12708: (embryonic stage 7, RNA in situ); (embryonic stage 8, RNA in situ)
- so: (embryonic stage 8, RNA in situ); (embryonic stage 7, RNA in situ)
- pdm2: (embryonic stage 8, RNA in situ); (embryonic stage 7, RNA in situ)
- tipE: (embryonic stage 7, RNA in situ); (embryonic stage 8, RNA in situ)
- CG9799: (embryonic stage 7, RNA in situ); (embryonic stage 8, RNA in situ)
- Coop: (embryonic stage 7, RNA in situ); (embryonic stage 8, RNA in situ)
- Sec61beta: (embryonic stage 8, RNA in situ); (embryonic stage 7, RNA in situ)
- CG5033: (embryonic stage 8, RNA in situ); (embryonic stage 7, RNA in situ)
- apt: (embryonic stage 7, RNA in situ); (embryonic stage 8, RNA in situ)
- Alh: (embryonic stage 7, RNA in situ); (embryonic stage 8, RNA in situ)
- mid: (embryonic stage 8, RNA in situ); (embryonic stage 7, RNA in situ)
- term: (embryonic stage 8, RNA in situ); (embryonic stage 7, RNA in situ)
- ems: (embryonic stage 8, RNA in situ); (embryonic stage 7, RNA in situ)
- odd: (embryonic stage 7, RNA in situ); (embryonic stage 8, RNA in situ)
- CG3097: (embryonic stage 8, RNA in situ); (embryonic stage 7, RNA in situ)
- Polr1E: (embryonic stage 7, RNA in situ); (embryonic stage 8, RNA in situ)
- Nek2 (Nek2): (embryonic stage 8, RNA in situ); (embryonic stage 7, RNA in situ)
- Pvf3: (embryonic stage 8, RNA in situ); (embryonic stage 7, RNA in situ)
- pzg: (embryonic stage 7, RNA in situ); (embryonic stage 8, RNA in situ)
- Obp99a: (embryonic stage 7, RNA in situ); (embryonic stage 8, RNA in situ)
- REPTOR: (embryonic stage 8, RNA in situ); (embryonic stage 7, RNA in situ)
- RhoGAP71E: (embryonic stage 8, RNA in situ); (embryonic stage 7, RNA in situ)
- SoxN: (embryonic stage 7, RNA in situ); (embryonic stage 8, RNA in situ)
- ADD1: (embryonic stage 8, RNA in situ); (embryonic stage 7, RNA in situ)
- Slbp: (embryonic stage 8, RNA in situ); (embryonic stage 7, RNA in situ)
- siz: (embryonic stage 7, RNA in situ); (embryonic stage 8, RNA in situ)
- grn: (embryonic stage 7, RNA in situ); (embryonic stage 8, RNA in situ)
- Atu: (embryonic stage 7, RNA in situ); (embryonic stage 8, RNA in situ)
- Bap60: (embryonic stage 8, RNA in situ); (embryonic stage 7, RNA in situ)
- Mvd: (embryonic stage 7, RNA in situ); (embryonic stage 8, RNA in situ)
- oaf: (embryonic stage 8, RNA in situ); (embryonic stage 7, RNA in situ)
- HGTX: (embryonic stage 7, RNA in situ); (embryonic stage 8, RNA in situ)
- CenG1A: (embryonic stage 8, RNA in situ); (embryonic stage 7, RNA in situ)
- boi: (embryonic stage 7, RNA in situ); (embryonic stage 8, RNA in situ)
- Blimp-1: (embryonic stage 8, RNA in situ); (embryonic stage 7, RNA in situ)
- p115: (embryonic stage 8, RNA in situ); (embryonic stage 7, RNA in situ)
- E5 (E5): (embryonic stage 8, RNA in situ); (embryonic stage 7, RNA in situ)
- tll: (embryonic stage 7, RNA in situ); (embryonic stage 8, RNA in situ)
- wntD: (embryonic stage 8, RNA in situ); (embryonic stage 7, RNA in situ)
- PolD1: (embryonic stage 8, RNA in situ); (embryonic stage 7, RNA in situ)
- CG3036: (embryonic stage 8, RNA in situ); (embryonic stage 7, RNA in situ)
- La: (embryonic stage 7, RNA in situ); (embryonic stage 8, RNA in situ)
- neur: (embryonic stage 7, RNA in situ); (embryonic stage 8, RNA in situ)
- drongo: (embryonic stage 8, RNA in situ); (embryonic stage 7, RNA in situ)
- knrl: (embryonic stage 7, RNA in situ); (embryonic stage 8, RNA in situ)
- seq: (embryonic stage 8, RNA in situ); (embryonic stage 7, RNA in situ)
- CG3184: (embryonic stage 7, RNA in situ); (embryonic stage 8, RNA in situ)
- hth: (embryonic stage 7, RNA in situ); (embryonic stage 8, RNA in situ)
- l(1)sc: (embryonic stage 7, RNA in situ); (embryonic stage 8, RNA in situ)
- yin: (embryonic stage 8, RNA in situ); (embryonic stage 7, RNA in situ)
- Esp: (embryonic stage 8, RNA in situ); (embryonic stage 7, RNA in situ)
- aurB (aurora B): (embryonic stage 7, RNA in situ); (embryonic stage 8, RNA in situ)
- E(spl)m5-HLH: (embryonic stage 7, RNA in situ); (embryonic stage 8, RNA in situ)
- Sema5c (Semaphorin 5c): (embryonic stage 7, RNA in situ); (embryonic stage 8, RNA in situ)
- CG11791: (embryonic stage 7, RNA in situ); (embryonic stage 8, RNA in situ)
- mld: (embryonic stage 8, RNA in situ); (embryonic stage 7, RNA in situ)
- eya: (embryonic stage 8, RNA in situ); (embryonic stage 7, RNA in situ)
- jing (jing): (embryonic stage 8, RNA in situ); (embryonic stage 7, RNA in situ)
- pros: (embryonic stage 8, RNA in situ); (embryonic stage 7, RNA in situ)
- danr: (embryonic stage 7, RNA in situ); (embryonic stage 8, RNA in situ)
- cas: (embryonic stage 7, RNA in situ); (embryonic stage 8, RNA in situ)
- kek5: (embryonic stage 8, RNA in situ); (embryonic stage 7, RNA in situ)
- CG31365: (embryonic stage 7, RNA in situ); (embryonic stage 8, RNA in situ)
- Diap1 (Death-associated inhibitor of apoptosis 1): (embryonic stage 7, RNA in situ); (embryonic stage 8, RNA in situ)
- cathD: (embryonic stage 7, RNA in situ); (embryonic stage 8, RNA in situ)
- CG10979: (embryonic stage 7, RNA in situ); (embryonic stage 8, RNA in situ)
- E(spl)mgamma-HLH: (embryonic stage 7, RNA in situ); (embryonic stage 8, RNA in situ)
- bnb: (embryonic stage 7, RNA in situ); (embryonic stage 8, RNA in situ)
- Su(var)3-7: (embryonic stage 7, RNA in situ); (embryonic stage 8, RNA in situ)
- CG32982 (uncharacterized protein): (embryonic stage 7, RNA in situ); (embryonic stage 8, RNA in situ)
- Elba2: (embryonic stage 7, RNA in situ); (embryonic stage 8, RNA in situ)
- gukh: (embryonic stage 8, RNA in situ); (embryonic stage 7, RNA in situ)
- tld (tolloid): (embryonic stage 8, RNA in situ); (embryonic stage 7, RNA in situ)
- scw: (embryonic stage 7, RNA in situ); (embryonic stage 8, RNA in situ)
- Lrt: (embryonic stage 7, RNA in situ); (embryonic stage 8, RNA in situ)
- CBP: (embryonic stage 8, RNA in situ); (embryonic stage 7, RNA in situ)
- Doc3: (embryonic stage 8, RNA in situ); (embryonic stage 7, RNA in situ)
- zen: (embryonic stage 8, RNA in situ); (embryonic stage 7, RNA in situ)
- hb: (embryonic stage 7, RNA in situ); (embryonic stage 8, RNA in situ)
- Pdcd4: (embryonic stage 7, RNA in situ); (embryonic stage 8, RNA in situ)
- CG43394: (embryonic stage 8, RNA in situ); (embryonic stage 7, RNA in situ)
- Ttd14: (embryonic stage 8, RNA in situ); (embryonic stage 7, RNA in situ)
- Cdk7: (embryonic stage 7, RNA in situ); (embryonic stage 8, RNA in situ)
- pyd: (embryonic stage 8, RNA in situ); (embryonic stage 7, RNA in situ)
- tal-AA: (embryonic stage 8, RNA in situ); (embryonic stage 7, RNA in situ)
- CycA: (embryonic stage 8, RNA in situ); (embryonic stage 7, RNA in situ)
- wg: (embryonic stage 7, RNA in situ); (embryonic stage 8, RNA in situ)
- Optix: (embryonic stage 7, RNA in situ); (embryonic stage 8, RNA in situ)
- Delta: (embryonic stage 8, RNA in situ); (embryonic stage 7, RNA in situ)
- L: (embryonic stage 8, RNA in situ); (embryonic stage 7, RNA in situ)
- Atg18a: (embryonic stage 7, RNA in situ); (embryonic stage 8, RNA in situ)
- mira: (embryonic stage 7, RNA in situ); (embryonic stage 8, RNA in situ)
- Mes2: (embryonic stage 8, RNA in situ); (embryonic stage 7, RNA in situ)
- sktl: (embryonic stage 7, RNA in situ); (embryonic stage 8, RNA in situ)
- Toll-6: (embryonic stage 7, RNA in situ); (embryonic stage 8, RNA in situ)
- Cpsf73: (embryonic stage 8, RNA in situ); (embryonic stage 7, RNA in situ)
- Sirt4: (embryonic stage 8, RNA in situ); (embryonic stage 7, RNA in situ)
- grh (grainy head): (embryonic stage 8, RNA in situ); (embryonic stage 7, RNA in situ)
- MESR3: (embryonic stage 7, RNA in situ); (embryonic stage 8, RNA in situ)
- pnt: (embryonic stage 7, RNA in situ); (embryonic stage 8, RNA in situ)
- RanGAP (Ran GTPase activating protein): (embryonic stage 8, RNA in situ); (embryonic stage 7, RNA in situ)
- RNaseX25: (embryonic stage 7, RNA in situ); (embryonic stage 8, RNA in situ)
- dlp: (embryonic stage 7, RNA in situ); (embryonic stage 8, RNA in situ)
- phtm: (embryonic stage 7, RNA in situ); (embryonic stage 8, RNA in situ)
- Trim9: (embryonic stage 7, RNA in situ); (embryonic stage 8, RNA in situ)
- Smg5: (embryonic stage 7, RNA in situ); (embryonic stage 8, RNA in situ)
- porin (porin): (embryonic stage 7, RNA in situ); (embryonic stage 8, RNA in situ)
- Ndfip: (embryonic stage 8, RNA in situ); (embryonic stage 7, RNA in situ)
- TP53INP: (embryonic stage 8, RNA in situ); (embryonic stage 7, RNA in situ)
- corn (cornetto): (embryonic stage 8, RNA in situ); (embryonic stage 7, RNA in situ)
- numb: (embryonic stage 7, RNA in situ); (embryonic stage 8, RNA in situ)
- in: (embryonic stage 7, RNA in situ); (embryonic stage 8, RNA in situ)
- l(2)k09913: (embryonic stage 8, RNA in situ); (embryonic stage 7, RNA in situ)
- path: (embryonic stage 7, RNA in situ); (embryonic stage 8, RNA in situ)
- Bin1: (embryonic stage 8, RNA in situ); (embryonic stage 7, RNA in situ)
- l(3)04053 (lethal (3) 04053): (embryonic stage 8, RNA in situ); (embryonic stage 7, RNA in situ)
- REG: (embryonic stage 8, RNA in situ); (embryonic stage 7, RNA in situ)
- Gbs-70E: (embryonic stage 8, RNA in situ); (embryonic stage 7, RNA in situ)
- ci: (embryonic stage 8, RNA in situ); (embryonic stage 7, RNA in situ)
- Doc1: (embryonic stage 8, RNA in situ); (embryonic stage 7, RNA in situ)
- skd: (embryonic stage 8, RNA in situ); (embryonic stage 7, RNA in situ)
- Six4: (embryonic stage 8, RNA in situ); (embryonic stage 7, RNA in situ)
- phyl: (embryonic stage 8, RNA in situ); (embryonic stage 7, RNA in situ)
- Sdc: (embryonic stage 8, RNA in situ); (embryonic stage 7, RNA in situ)
- fra: (embryonic stage 7, RNA in situ); (embryonic stage 8, RNA in situ)
- fzy (fizzy): (embryonic stage 8, RNA in situ); (embryonic stage 7, RNA in situ)
- smo: (embryonic stage 7, RNA in situ); (embryonic stage 8, RNA in situ)
- CG17786: (embryonic stage 8, RNA in situ); (embryonic stage 7, RNA in situ)
- ImpE2: (embryonic stage 7, RNA in situ); (embryonic stage 8, RNA in situ)
- emc: (embryonic stage 7, RNA in situ); (embryonic stage 8, RNA in situ)
- drl: (embryonic stage 8, RNA in situ); (embryonic stage 7, RNA in situ)
- CG8654: (embryonic stage 8, RNA in situ); (embryonic stage 7, RNA in situ)
- Stat92E: (embryonic stage 8, RNA in situ); (embryonic stage 7, RNA in situ)
- Pitslre: (embryonic stage 8, RNA in situ); (embryonic stage 7, RNA in situ)
- esg: (embryonic stage 7, RNA in situ); (embryonic stage 8, RNA in situ)
- CG3847 (uncharacterized protein): (embryonic stage 7, RNA in situ); (embryonic stage 8, RNA in situ)
- CG11696: (embryonic stage 8, RNA in situ); (embryonic stage 7, RNA in situ)
- sog (short gastrulation): (embryonic stage 7, RNA in situ); (embryonic stage 8, RNA in situ)
- Gen: (embryonic stage 7, RNA in situ); (embryonic stage 8, RNA in situ)
- nuf: (embryonic stage 8, RNA in situ); (embryonic stage 7, RNA in situ)
- smal: (embryonic stage 8, RNA in situ); (embryonic stage 7, RNA in situ)
- ncm: (embryonic stage 7, RNA in situ); (embryonic stage 8, RNA in situ)
- en: (embryonic stage 7, RNA in situ); (embryonic stage 8, RNA in situ)
- E(spl)m8-HLH (Enhancer of split m8, helix-loop-helix): (embryonic stage 8, RNA in situ); (embryonic stage 7, RNA in situ)
- Pfrx: (embryonic stage 7, RNA in situ); (embryonic stage 8, RNA in situ)
- corto: (embryonic stage 7, RNA in situ); (embryonic stage 8, RNA in situ)
- BNIP3: (embryonic stage 8, RNA in situ); (embryonic stage 7, RNA in situ)
- Hacl: (embryonic stage 7, RNA in situ); (embryonic stage 8, RNA in situ)
- trbl: (embryonic stage 8, RNA in situ); (embryonic stage 7, RNA in situ)
- mod(mdg4): (embryonic stage 7, RNA in situ); (embryonic stage 8, RNA in situ)
- CG10939: (embryonic stage 7, RNA in situ); (embryonic stage 8, RNA in situ)
- pod1 (pod1 coronin): (embryonic stage 7, RNA in situ); (embryonic stage 8, RNA in situ)
- E2f1: (embryonic stage 8, RNA in situ); (embryonic stage 7, RNA in situ)
- hkb: (embryonic stage 8, RNA in situ); (embryonic stage 7, RNA in situ)
- CycE: (embryonic stage 8, RNA in situ); (embryonic stage 7, RNA in situ)
- chn: (embryonic stage 7, RNA in situ); (embryonic stage 8, RNA in situ)
- prd: (embryonic stage 7, RNA in situ); (embryonic stage 8, RNA in situ)
- sala: (embryonic stage 8, RNA in situ); (embryonic stage 7, RNA in situ)
- lok: (embryonic stage 8, RNA in situ); (embryonic stage 7, RNA in situ)
- CG3764 (uncharacterized protein): (embryonic stage 7, RNA in situ); (embryonic stage 8, RNA in situ)
- CG8289: (embryonic stage 8, RNA in situ); (embryonic stage 7, RNA in situ)
- CG11164: (embryonic stage 8, RNA in situ); (embryonic stage 7, RNA in situ)
- Awh: (embryonic stage 8, RNA in situ); (embryonic stage 7, RNA in situ)
- ASPP (Ankyrin-repeat, SH3-domain, and Proline-rich-region containing Protein): (embryonic stage 8, RNA in situ); (embryonic stage 7, RNA in situ)
- Tet: (embryonic stage 7, RNA in situ); (embryonic stage 8, RNA in situ)
- XNP: (embryonic stage 8, RNA in situ); (embryonic stage 7, RNA in situ)
- Chrac-14: (embryonic stage 8, RNA in situ); (embryonic stage 7, RNA in situ)
- B-H2: (embryonic stage 7, RNA in situ); (embryonic stage 8, RNA in situ)
- S: (embryonic stage 8, RNA in situ); (embryonic stage 7, RNA in situ)
- salm: (embryonic stage 8, RNA in situ); (embryonic stage 7, RNA in situ)
- Mkp3: (embryonic stage 7, RNA in situ); (embryonic stage 8, RNA in situ)
- dbo: (embryonic stage 8, RNA in situ); (embryonic stage 7, RNA in situ)
- Ance: (embryonic stage 7, RNA in situ); (embryonic stage 8, RNA in situ)
- jigr1: (embryonic stage 8, RNA in situ); (embryonic stage 7, RNA in situ)
- Shrm: (embryonic stage 8, RNA in situ); (embryonic stage 7, RNA in situ)
- yellow-e3: (embryonic stage 7, RNA in situ); (embryonic stage 8, RNA in situ)
- pcs: (embryonic stage 8, RNA in situ); (embryonic stage 7, RNA in situ)
- CG6693: (embryonic stage 8, RNA in situ); (embryonic stage 7, RNA in situ)
- CG16815: (embryonic stage 7, RNA in situ); (embryonic stage 8, RNA in situ)
- fj: (embryonic stage 8, RNA in situ); (embryonic stage 7, RNA in situ)
- nst: (embryonic stage 7, RNA in situ); (embryonic stage 8, RNA in situ)
- RhoU: (embryonic stage 7, RNA in situ); (embryonic stage 8, RNA in situ)
- lov: (embryonic stage 8, RNA in situ); (embryonic stage 7, RNA in situ)
- shg: (embryonic stage 7, RNA in situ); (embryonic stage 8, RNA in situ)
- sip2: (embryonic stage 7, RNA in situ); (embryonic stage 8, RNA in situ)
- tal-2A: (embryonic stage 8, RNA in situ); (embryonic stage 7, RNA in situ)
- E(spl)mbeta-HLH: (embryonic stage 7, RNA in situ); (embryonic stage 8, RNA in situ)
- tal-1A: (embryonic stage 7, RNA in situ); (embryonic stage 8, RNA in situ)
- slp1: (embryonic stage 8, RNA in situ); (embryonic stage 7, RNA in situ)
- mor: (embryonic stage 8, RNA in situ); (embryonic stage 7, RNA in situ)
- brat: (embryonic stage 7, RNA in situ); (embryonic stage 8, RNA in situ)
- chif: (embryonic stage 8, RNA in situ); (embryonic stage 7, RNA in situ)
- Ac78C: (embryonic stage 7, RNA in situ); (embryonic stage 8, RNA in situ)
- RalGPS: (embryonic stage 8, RNA in situ); (embryonic stage 7, RNA in situ)
- Map60: (embryonic stage 7, RNA in situ); (embryonic stage 8, RNA in situ)
- rdx: (embryonic stage 7, RNA in situ); (embryonic stage 8, RNA in situ)
- CG12420 (uncharacterized protein): (embryonic stage 7, RNA in situ); (embryonic stage 8, RNA in situ)
- Thor: (embryonic stage 7, RNA in situ); (embryonic stage 8, RNA in situ)
- bard: (embryonic stage 8, RNA in situ); (embryonic stage 7, RNA in situ)
- CG3430: (embryonic stage 8, RNA in situ); (embryonic stage 7, RNA in situ)
- Kr: (embryonic stage 7, RNA in situ); (embryonic stage 8, RNA in situ)
- CycB3: (embryonic stage 8, RNA in situ); (embryonic stage 7, RNA in situ)
- Ect3: (embryonic stage 7, RNA in situ); (embryonic stage 8, RNA in situ)
- Rcc1: (embryonic stage 7, RNA in situ); (embryonic stage 8, RNA in situ)
- cnc: (embryonic stage 7, RNA in situ); (embryonic stage 8, RNA in situ)
- CG42724: (embryonic stage 7, RNA in situ); (embryonic stage 8, RNA in situ)
- sob: (embryonic stage 7, RNA in situ); (embryonic stage 8, RNA in situ)
- Ts: (embryonic stage 7, RNA in situ); (embryonic stage 8, RNA in situ)
- hbn: (embryonic stage 8, RNA in situ); (embryonic stage 7, RNA in situ)
- gsb: (embryonic stage 8, RNA in situ); (embryonic stage 7, RNA in situ)
- dve: (embryonic stage 7, RNA in situ); (embryonic stage 8, RNA in situ)
- Lac: (embryonic stage 8, RNA in situ); (embryonic stage 7, RNA in situ)
- halo (halo): (embryonic stage 8, RNA in situ); (embryonic stage 7, RNA in situ)
- E(spl)m7-HLH (Enhancer of split m7, helix-loop-helix): (embryonic stage 8, RNA in situ); (embryonic stage 7, RNA in situ)
- fd102C: (embryonic stage 7, RNA in situ); (embryonic stage 8, RNA in situ)
- erm: (embryonic stage 8, RNA in situ); (embryonic stage 7, RNA in situ)
- CG8001: (embryonic stage 7, RNA in situ); (embryonic stage 8, RNA in situ)
- BCL7-like: (embryonic stage 8, RNA in situ); (embryonic stage 7, RNA in situ)
- CG10479: (embryonic stage 8, RNA in situ); (embryonic stage 7, RNA in situ)
- drm: (embryonic stage 8, RNA in situ); (embryonic stage 7, RNA in situ)
- slmb: (embryonic stage 7, RNA in situ); (embryonic stage 8, RNA in situ)
- edl: (embryonic stage 7, RNA in situ); (embryonic stage 8, RNA in situ)
- Atg9: (embryonic stage 8, RNA in situ); (embryonic stage 7, RNA in situ)
- tara: (embryonic stage 8, RNA in situ); (embryonic stage 7, RNA in situ)
- Hmx: (embryonic stage 8, RNA in situ); (embryonic stage 7, RNA in situ)
- Ppa: (embryonic stage 8, RNA in situ); (embryonic stage 7, RNA in situ)
- CG15696: (embryonic stage 7, RNA in situ); (embryonic stage 8, RNA in situ)
- mago: (embryonic stage 7, RNA in situ); (embryonic stage 8, RNA in situ)
- Zw10: (embryonic stage 7, RNA in situ); (embryonic stage 8, RNA in situ)
- RPA1: (embryonic stage 8, RNA in situ); (embryonic stage 7, RNA in situ)
- rst: (embryonic stage 8, RNA in situ); (embryonic stage 7, RNA in situ)
- Mitf (mitf): (embryonic stage 8, RNA in situ); (embryonic stage 7, RNA in situ)
- comm2: (embryonic stage 7, RNA in situ); (embryonic stage 8, RNA in situ)
- TfIIFalpha: (embryonic stage 7, RNA in situ); (embryonic stage 8, RNA in situ)
- E(spl)mdelta-HLH: (embryonic stage 7, RNA in situ); (embryonic stage 8, RNA in situ)
- Septin2: (embryonic stage 7, RNA in situ); (embryonic stage 8, RNA in situ)
- lncRNA:roX1: (embryonic stage 7, RNA in situ); (embryonic stage 8, RNA in situ)
- Tre1: (embryonic stage 7, RNA in situ); (embryonic stage 8, RNA in situ)
- Pak: (embryonic stage 8, RNA in situ); (embryonic stage 7, RNA in situ)
- su(Hw): (embryonic stage 8, RNA in situ); (embryonic stage 7, RNA in situ)
- tsl: (embryonic stage 8, RNA in situ); (embryonic stage 7, RNA in situ)
- Aos1: (embryonic stage 7, RNA in situ); (embryonic stage 8, RNA in situ)
- Orc2 (Origin recognition complex subunit 2): (embryonic stage 8, RNA in situ); (embryonic stage 7, RNA in situ)
- msps: (embryonic stage 8, RNA in situ); (embryonic stage 7, RNA in situ)
- Doc2: (embryonic stage 7, RNA in situ); (embryonic stage 8, RNA in situ)
- timeout: (embryonic stage 8, RNA in situ); (embryonic stage 7, RNA in situ)
- RhoGEF4: (embryonic stage 7, RNA in situ); (embryonic stage 8, RNA in situ)
- Pdi (Protein disulfide isomerase): (embryonic stage 8, RNA in situ); (embryonic stage 7, RNA in situ)
- CG9514: (embryonic stage 7, RNA in situ); (embryonic stage 8, RNA in situ)
- btd: (embryonic stage 7, RNA in situ); (embryonic stage 8, RNA in situ)
- retn (retained): (embryonic stage 7, RNA in situ); (embryonic stage 8, RNA in situ)
- Hsp83: (embryonic stage 7, RNA in situ); (embryonic stage 8, RNA in situ)
- bbg: (embryonic stage 7, RNA in situ); (embryonic stage 8, RNA in situ)
- bowl: (embryonic stage 8, RNA in situ); (embryonic stage 7, RNA in situ)
- vls: (embryonic stage 8, RNA in situ); (embryonic stage 7, RNA in situ)
- CG7182: (embryonic stage 8, RNA in situ); (embryonic stage 7, RNA in situ)
- row: (embryonic stage 7, RNA in situ); (embryonic stage 8, RNA in situ)
- Neu2: (embryonic stage 8, RNA in situ); (embryonic stage 7, RNA in situ)
- tal-3A: (embryonic stage 8, RNA in situ); (embryonic stage 7, RNA in situ)
- ctp: (embryonic stage 7, RNA in situ); (embryonic stage 8, RNA in situ)
- CG2162: (embryonic stage 8, RNA in situ); (embryonic stage 7, RNA in situ)
- RnpS1 (RNA-binding protein S1): (embryonic stage 7, RNA in situ); (embryonic stage 8, RNA in situ)
